Organism: Mus musculus
Source: Gene Ontology annotations
Aspect: biological process
Evidence codes: IBA biological aspect of ancestor; IEA electronic annotation; IMP mutant phenotype

Genes annotated directly (3):
- Gtf2b (general transcription factor IIB): involved in, IMP PMID:24244602
- Hormad1 (HORMA domain containing 1): involved in, IMP PMID:21079677; IMP PMID:21478856; IEA
- Hormad2 (HORMA domain containing 2): involved in, IMP PMID:22549958; IMP PMID:23039116; IEA

Genes annotated directly: involved in, IBA (5):
- Ppp2r5c (protein phosphatase 2, regulatory subunit B', gamma)
- Rec8 (REC8 meiotic recombination protein)
- Sgo1 (shugoshin 1)
- Sgo2a (shugoshin 2A)
- Sgo2b (shugoshin 2B)

Further genes annotated to more specific terms (8):
- Bub1 (BUB1, mitotic checkpoint serine/threonine kinase)
- Bub1b (BUB1B, mitotic checkpoint serine/threonine kinase)
- Meikin (meiotic kinetochore factor)
- Ppp2r1a (protein phosphatase 2, regulatory subunit A, alpha)
- Ppp2r1b (protein phosphatase 2, regulatory subunit A, beta)
- Rad51c (RAD51 paralog C)
- Stag3 (STAG3 cohesin complex component)
- Sycp3 (synaptonemal complex protein 3)

GO term: meiotic sister chromatid cohesion
The cell cycle process in which sister chromatids of a replicated chromosome are joined along the entire length of the chromosome during meiosis.
Identifier: GO:0051177
Parent terms: is a sister chromatid cohesion
Child terms with annotated genes: male meiosis sister chromatid cohesion (1); female meiosis sister chromatid cohesion (3); meiosis I sister chromatid cohesion (2); establishment of meiotic sister chromatid cohesion (1); meiotic sister chromatid cohesion, centromeric (6)
